phospholipase binding
Bos taurus, Gene Ontology annotations

Binding to a phospholipase.

Identifier: GO:0043274
Parent terms: is a enzyme binding
Aspect: molecular function
Evidence codes: IBA biological aspect of ancestor; IDA direct assay; IEA electronic annotation; ISS sequence or structural similarity

Genes annotated directly (3):
- APOC2 (apolipoprotein C2): enables, IBA
- PAFAH1B1 (platelet activating factor acetylhydrolase 1b regulatory subunit 1): enables, IDA PMID:8028668
- PLA2R1 (phospholipase A2 receptor 1): enables, ISS; IEA

Genes annotated directly: enables, IEA (10):
SRC PDPK1 LMNB1 SYK BANK1 FYN LCK WAS DGKQ SELE
